Precancerous Polyps
Homo sapiens, Harmonizome dataset DisGeNET Gene-Phenotype Associations

Link: https://www.disgenet.org/browser/0/1/0/C1335468
Set type: phenotype
Association: gene-phenotype associations curated from genetic association studies
Measurement: genetic association by data aggregation from genome-wide association and other genetic association studies

Genes (17):
H4C5, H4C14, H4C6, H4C2, IGF1, IL13, H4C15, H4C16, H4C1, NHS, H4C3, H4C9, H4C8, H4C13, H4C12, H4C4, H4C11
